Cell type: endovascular extravillous trophoblast, placenta full term
Species: Homo sapiens
Database: Human Reference Atlas ASCT+B tables
Located in: endometrial blood vessel
Organ: placenta full term
References: doi:10.1016/0198-8859(93)90138-Q; doi:10.1016/j.jim.2003.03.001; doi:10.1053/plac.2000.0559; doi:10.1095/biolreprod.106.055244; PMID:8804361

Gene markers (4):
- KRT7 (keratin 7)
- CDH5 (cadherin 5)
- MCAM (melanoma cell adhesion molecule)
- HLA-G (major histocompatibility complex, class I, G)
